Organism: Homo sapiens
Source: Rat Genome Database disease ontology annotations
Evidence codes: IAGP association of genotype and phenotype; IEP expression pattern

Genes annotated directly (3):
- HLA-DPA1 (major histocompatibility complex, class II, DP alpha 1): IAGP PMID:8854084
- IL13 (interleukin 13): severity, IEP PMID:22805723
- HLA-DQA1 (major histocompatibility complex, class II, DQ alpha 1): susceptibility, IAGP PMID:22117902

Further genes annotated to more specific terms (2):
TLR4, IL1R1

Disease: onchocerciasis
A filariasis that involves parasitic infection caused by the nematode Onchocerca volvulus, which is transmitted to humans through the bite of a blackfly of the genus Simulium. The worms spread throughout the body and, when they die, cause intense itching and a strong immune system response that can destroy nearby tissue. The symptoms include pruritus, dermatitis, blindness, onchocercomata (subcutaneous nodules), and lymphadenopathy.
Identifier: DOID:11678
Synonyms: infection by Onchocerca volvulus; Onchocerca volvulus infection; Onchocerciases; volvulosis
Parent terms: is a filariasis; is a Parasitic Skin Diseases
Child terms with annotated genes: Ocular Onchocerciasis (2)
